Organism: Homo sapiens
Source: miEAA, miRTarBase mature

microRNAs (4):
- hsa-miR-1301-3p
- hsa-miR-193b-3p
- hsa-miR-615-3p
- hsa-miR-760

microRNA set: PEF1
